Disease: Diabetic cystopathy
Species: Homo sapiens
Database: DisGeNET, all sources
UMLS: C1262037
Class: Disease or Syndrome

Score 0.1 to 0.3 (3):
- BAD (BCL2 associated agonist of cell death)
- AIFM1 (apoptosis inducing factor mitochondria associated 1)
- CASP12 (caspase 12 (gene/pseudogene))

Score below 0.1, mostly text-mined (3):
CUX1, NGF, SART3
